OV-90_cell
Homo sapiens, Enrichr library Jensen TISSUES

Set type: genes or proteins expressed in a tissue or cell type
Resource: http://tissues.jensenlab.org/

Genes (9):
SMARCD1, GBE1, GLIPR1, CADM2, ELF3, ROBO2, EHD2, EHD3, MLXIP
